Organism: Homo sapiens
Source: miEAA, NPInter mature

microRNAs (1):
- hsa-miR-200c-3p

microRNA set: hsa circ 001783
